Organism: Homo sapiens
Source: Harmonizome dataset Reactome Pathways
Set type: pathway
Association: protein-pathway associations from curated pathways
Measurement: association by literature curation

Genes (15):
APEX1, EXO1, LIG1, MLH1, MSH2, MSH6, PCNA, PMS2, POLD1, POLD2, POLD3, POLD4, RPA1, RPA2, RPA3

Gene list: Mismatch repair (MMR) directed by MSH2:MSH6 (MutSalpha)
Link: http://www.reactome.org/PathwayBrowser/#/R-HSA-5358565
